ZNF507 (zinc finger protein 507)
Homo sapiens, ChEA3 tissue library, brain

Content: genes co-expressed with the factor in samples of this tissue

Co-expressed genes (300):
SMAD2, CRYGFP, DNAH5, SEH1L, CCDC186, ARK2N, AL022397.1, CH17-53B9.2, CXADR, GAPDHP28, TBC1D12, PPP1R15B, SRGAP2B, GORAB, CRYGD, KLHL29, TTLL5, RP11-52B19.1, IQGAP2, OR1L6, CTNNA1P1, CTC-412M14.5, CD8B, C2orf69, TRIP10,
ACAD11, RPS3AP30, DAXX, CRYGEP, MRPS21P7, CEACAM5, AC021876.4, NBPF20, DMRTA2, RP11-20O24.1, RP11-357G3.2, ZNF417, RSPO3, POLDIP3, LDHAP3, EGLN2, GOLGA1, VANGL2, CCNA2, RPL9P30, EEA1, STON2, RPL9P32, IPPK, PRPF3,
PRDM11, NR4A2, DRC12, RFX7, RPL21P4, RHOXF2, TMF1, TRMT13, ZC3HC1, NUFIP2, LDHAP7, VAMP3, FYB1, SLCO5A1, GASK1A, SIKE1, YWHAZ, RP3-393P12.1, PARP1P1, HNRNPA1P51, CYP4F29P, CNOT10, RP3-347M6.2, H3P12, FAM114A2,
POC1B, YWHAZP4, SUCLG2P2, RP11-809N15.3, APAF1, GOLGA7, CMTM6, CX3CR1, SLC12A1, H2BC26, CFAP61, HNRNPA1P12, SLC25A5P1, PPP1R12A, RP11-393I2.2, PARGP1, UBR1, RPS3AP5, HMGN1P10, AC005086.2, SAMTOR, LDHC, PARP1, BLTP3B, KLHL34,
CCNB1, ZNF483, DPY19L2P2, ALMS1, CD2AP, RPL30P11, CCDC66, PLEKHB2, LRRC74A, RP4-742C19.12, RAB17, ROCK1, TNPO1, PUS7, RPL9P3, NCOR1, CGN, TPR, RPL5P8, TEX35, UPF3AP2, SPCS2P3, AC007906.1, FARP2, ZBTB1,
ZNF318, CD47, ABC7-42418200C9.1, PPTC7, RP11-146N23.1, HBP1, KLHL12, DNAH3, USP34, RPS11P6, ARPIN, RP11-343H5.4, SLC41A3, RPS3AP26, HES1, CFP, WAC, BPTF, ZNF652, CNTNAP3B, ICAM4, RP11-453N18.1, LARP7, GAPDHP69, FARSA,
RNF2, TOB1, RPL7P23, PIK3R3, PCDHB9, KNSTRN, CNIH4, SDCCAG8, TANC2, MRPL45P1, RP11-51L5.5, FBXL14, ZNF24, KIF6, BMAL2, DUS4L, ZNF543, ELAC1, RP11-432B6.3, RGS7, RPL7P32, MBD5, TOX2, KLHDC8A, SYT14,
BIRC6, XPO5, NLRC3, RP11-568K15.1, ZNF562, NPM1P23, SMCHD1, GPR22, SLC22A11, TLR4, RNF170, TLR5, CTB-159G17.3, GPD1L, MYBL1, ATG10, EMX1, TNFRSF19, ALS2CL, FER, GLYATL2, ASXL2, CHRNA2, SFXN5, FAM153CP,
NSD2, ZNF154, RGPD8, FAM228B, CLDN10, EIF4G3, HTN1, NFX1, CEBPG, TMEM212, B4GALNT2, NSRP1, VPS13B, CDK5RAP2, CTC-539A10.7, SLC25A16, NECTIN4, FAM110C, USP53, SPINK9, HOOK3, PCDHA9, PAFAH1B1, MDN1, BNIPL,
SLC14A2, CHD9, ACSM2B, PRR11, HTN3, PPP1R9A, RASA2, RPL30P3, UBR3, PINLYP, NDUFAF5, CYP4F3, USP32P3, SHB, WBP11P1, ZBTB10, MIA2, ZNF445, ACSS3, CFAP69, PLEKHA5, RP11-30B1.1, ATXN7, ANKS1B, FIBP,
AKR1B15, TP53, C1orf210, TLR10, CDON, GSG1, GUSBP3, HNRNPA1P7, CSNK1G3, TAS1R3, SPDYE10, MYOZ3, AP000769.1, COX6B1P3, C2CD5, KCNE4, FBXO45, GALNTL5, CCSER1, SERPINA10, RP11-367G18.2, CDK1, ZNF826P, RIF1, UTRN,
SLC12A2, ZNF462, RGSL1, RGPD6, SULT1B1, SLC24A1, AC005281.1, RPN2, ATP11C, AC008565.1, FBXW2, CSRNP3, RP11-463M14.1, ATM, APPBP2, ZNF117, TBC1D8B, TRIM23, KCNV1, SHPRH, NEDD4, SNX18P3, KPNA5, TRAPPC3L, PALS2
